Organism: Bos taurus
Source: Gene Ontology annotations
Aspect: cellular component
Evidence codes: IEA electronic annotation

Genes annotated directly (2):
- HDAC6 (histone deacetylase 6): part of, IEA
- VCP (valosin containing protein): part of, IEA

Further genes annotated to more specific terms (9):
E1BJ20 ELOB ERLEC1 G3MXN8 LOC132343864 OS9 SEL1L SYVN1 UBE2J1

GO term: cytoplasmic ubiquitin ligase complex
A ubiquitin ligase complex found in the cytoplasm.
Identifier: GO:0000153
Parent terms: is a ubiquitin ligase complex; part of cytoplasm
Child terms with annotated genes: ER ubiquitin ligase complex (5); VCB complex (4)
